microRNA set: apical junction assembly
Species: Homo sapiens
Database: miEAA, miRPathDB GO Biological process mature

microRNAs (15):
hsa-miR-203a-3p, hsa-miR-145-5p, hsa-miR-1179, hsa-miR-128-1-5p, hsa-miR-218-5p, hsa-miR-22-3p, hsa-miR-135a-5p, hsa-miR-200c-3p, hsa-miR-200b-3p, hsa-miR-138-5p, hsa-miR-200a-3p, hsa-miR-144-5p, hsa-miR-155-5p, hsa-miR-148a-3p, hsa-miR-153-3p
